Phenotype: increased histone H2A phosphorylation at rDNA during mitotic G2 phase
Species: Schizosaccharomyces pombe
Database: PomBase single-locus phenotype annotations
Description: A cellular process phenotype observed in the vegetative growth phase of the life cycle in which histone H2A phosphorylation occurs to a greater extent than normal at ribosomal DNA during G2 phase of the mitotic cell cycle. All histone H2A phosphorylation may be affected, or phosphorylation of specific sites on histone H2A may be increased.
Identifier: FYPO:0002605
Synonyms: increased histone H2A phosphorylation at rDNA during mitotic G2 phase during vegetative growth; increased histone H2A phosphorylation at ribosomal DNA during mitotic G2 phase
Parent terms: is a increased histone H2A phosphorylation at rDNA during vegetative growth; is a increased protein phosphorylation during mitotic G2 phase

Genes whose perturbation gives this phenotype (1):
- swi1 (replication fork protection complex subunit Swi1): swi1delta (deletion, Chromatin immunoprecipitation experiment) PMID:20661445
